# ESR2 (estrogen receptor 2) (part 1 of 2)

Organism: Homo sapiens
Source: GTRD 20.06
Method: at least one ChIP-seq meta-cluster of the factor in the promoter, -1000 to +100 bp from the transcription start site

Bound genes (4358):
PLD4, DDIT3, SLC51B, ENSG00000186301, ENSG00000250900, SPACA4, LRRC10B, SLC67A1, ARFIP2, ENSG00000275437, RNU6-2, STAB1, EN2-DT, TYW1, AHNAK, LRIG1, ELOVL7, ENSG00000271741, LRRC41, LINC01485, RMDN2, DAXX, CYB5R5, AHCY, PNPLA2,
DDX5, TUBA1A, ATG10, CNIH3, LOC124900380, KRT8, TMEM120A, WDPCP, ZNF207, PUSL1, PCOLCE-AS1, CPNE4, GPHN, TMEM50B, ENSG00000227543, GNAQ, LTF, AC100835.1, ASTN2, HSPB7, RIN3, GDF15, ENSG00000279409, CPNE2, ENSG00000263370,
RNLS, SCYL1, TMEM132E, NUDT22, SRSF6, AC010463.3, RNASEH1-DT, MIR212, DYRK2, HACL2, PALMD, TBC1D28, ENSG00000280311, LOC124900268, SLC17A9, MIF, STK3, ENSG00000246334, CCRL2, AC017083.1, MIR4740, ATP2A1, CYTH1, THAP3, CHILL1,
AC068025.1, ENSG00000267737, GPR137, ZNF146, ADCY10, DNPEP, AP4M1, RNU6-929P, ZNF862, ADGRF5, LINC01962, LETMD1, TEAD4, CFAP99, ARHGAP21, HIP1, INHA, HERC5, VILL, CCR3, CCDC74B, RPS6KL1, MADD, LTBP4, HPCAL1,
AC137590.2, LINC02352, ALDH2, CWF19L1, CFAP96, LRIF1, ZBTB40, WDR81, TMA16, NINJ1, SPANXB1, ZNF433-AS1, STK40, RASA2, NEUROG2, FOXP1, CFAP410, USP28, AL356310.1, CSNK2A2, ENSG00000215440, FAM219A, AL359915.1, AC007114.2, TATDN1,
ENSG00000230051, SNHG4, KCNC4, ANKRD13A, EPB41L2, HAR1B, HEBP2, SEC11A, RNA5SP429, LLGL2, IGF1R, APBB3, G2E3, CARD19, MBD6, AP005120.1, MSH3, ACCS, ENSG00000254333, SH3BGR, AC093865.1, RNU6-509P, ZNF230, TMEM30A-DT, RNU6-293P,
NUBP2, ENSG00000255663, CD82, ENSG00000230695, WBP4, RHBDD2, GPSM2, DISC1, LOC105371773, TK2, IKBKB, NADK, ZBTB37, TRANK1, FAM89A, ANO4, ZFAND4, AL121988.1, TSPAN4, PPIC, CLEC4M, ECT2, AFF1, ACTB, AL137027.1,
C19orf33, ENSG00000259370, MIR4729, ATP6V0C, SULT1A2, PNCK, CSE1L-DT, RASSF8, STX16-NPEPL1, ADAT3, ENSG00000231840, TRPA1, ENSG00000246889, TNFRSF13C, FAABTP, ZNF519, ENSG00000230914, ZC3H14, ADGRB2, TMEM121B, PREX1, DCBLD2, MRPL43, AL365356.4, DUSP16,
ZNF441, ZNF436-AS1, PTGR3, VASP, LINC01015, PHLDB1, FAM227A, STAC, ARIH2, SLC9A8, NUDCD3, HDGFL3, AP4E1, HECW1, MIR4488, BIRC5, LSR, MIR324, WWC2-AS2, FOXA1, PCTP, LINC01264, AP000692.2, ARHGAP40, FTSJ3,
DCAF8, LOC100420247, IFFO1, GPR39, ETFBKMT, ENSG00000256407, PTGR1, ATP6V1D, ATP1A3, AL358292.1, LINC01010, RN7SL566P, ENSG00000269460, MIR5093, ANXA8, VIM, LDB1, SRR, NAPB, SMG7, NALF1, ENSG00000260724, ABHD5, ENSG00000240163, ZBTB1,
SH3BP4, AL031595.3, KIF2C, BLCAP, FKBP4, RSAD1, AC023389.1, ENSG00000228275, ENSG00000272172, RBMS3-AS3, ENSG00000259003, CBLL1-AS1, ENSG00000256500, PELP1, NBEAL2, FLJ30679, KNCN, SLC16A3, AL031773.1, PSG8, RASD2, OVOL2, RPLP0P11, DNAJB6, GAS6-DT,
NUP153, DKFZP434A062, SMC6, ZCCHC2, LMBR1, TAS2R6P, DPF1, OLR1, CTIF, FAM184A, MGLL, BACH2, DNM1, RTN4R, MICOS10-DT, TRUB2, CTBP1-AS, RXRB, CCNY, TRBV7-2, SGSM1, SRXN1, AC008525.2, ZNF767P, TEX9,
PRSS23, LINC02159, LINC02205, CACNA2D4, PLPP2, LIMS1, LOC101927358, DSP-AS1, PVALB, ETFB, RN7SKP2, JAK1, AC068418.1, ECI1-AS1, FAM13C, PPP4C, CLN5, FADD, PXYLP1, FN1, LY6K, AC112220.2, SPEF2, ACHE, ALDH3B1,
ENSG00000272086, ENTPD1-AS1, EDF1, AC016907.2, PGBD5, ENSG00000267334, GRPEL1, ECI1, KLC4, ENSG00000231170, CCDC68, SNCAIP, CTSB, RNU6-951P, SLC25A12, PPP1R18, SEC24A, PITX1-AS1, WFDC3, SERPINE1, LINC02897, TRIM6-TRIM34, OCIAD1, VIPR1, TRIM63,
PSMD9, EGF, IL11, ENSG00000267629, AC246787.2, ENSG00000259347, ITPR1, FAXDC2, RBIS, H1-0, TMEM62, FCHO2, CAMLG, SAA1, LOC124904642, PDGFC, PIEZO1, C1orf56, SLC6A3, ATP5MC3, ATP5F1E, PITPNC1, LINGO1-AS3, PLEKHO1, LINC02817,
ZNF230-DT, ENSG00000219163, ARRB1, TNNC1, MAP3K21, ETNK2, KIF23-AS1, SORL1-AS1, ENSG00000245768, E4F1, JRK, VMA12, PLA2G4D, NUTF2, NUDT15, ZNF225, KLC1, SRD5A3-AS1, SIX2, CERS6, PRKAB1-AS1, MIEF1, SMAD3, ENSG00000279268, MCTP2,
C9orf50, ARRDC2, ZNF358, COX5A, ANGPT1, PDHX, EXD3, PUM2, DUSP10, KTN1, RBM23, MIR6070, EXT1, HPS3, RSPH14, FYN, TFAP2C, BIN1, ATP2A1-AS1, MIR4654, RRP1B, B9D1, ENSG00000260714, NUMA1, HTT,
LOC124904695, DAP-DT, MEIS1, COX4I1, GLRA1, XPNPEP1, RIPOR3, DALRD3, GPAA1, SLC25A39, LINC02112, ATG9A, VEPH1, MRPS34, SLC25A16, UAP1L1, CLTCL1, ADGRV1, LINC02593, ZNF627, NRIP1, ENSG00000178882, SACK1A, C1RL, MORF4L1,
AKAP1, MMP2, AL136172.1, MRGPRX4, TOM1L1, UBXN4, TXNRD2, AL359555.1, MEX3A, NUDT16-DT, ENSG00000247570, TRIM47, C16orf86, RAB1A, IRX6, PRUNE2, ANP32AP1, MIR3158-2, SDHAF2, CENPV, SHOC2, GLS2, FBXL7, TMEM132E-DT, BTNL12P,
ATP2B1-AS1, VCP, CRKL, FIZ1, RAB11B, KCNQ5, HDHD5-AS1, KDM2B, AC044849.1, NSD2, CLPB, CD276, TMPRSS3, LRIG3-DT, ESAM-AS1, RHOQ, AC105935.1, STPG1, PHYH, PRKACA, ERCC6, ENSG00000178636, ENSG00000254678, MALL, AC004466.3,
WSB2, PAK6-AS1, CASC23, E2F3, PPIH, AL512625.2, RETREG3, TSC1, AGBL5, ZNF644, LOXL1-AS1, NIBAN2, DHCR7-DT, TYSND1, AC073046.1, CABIN1, MIR615, LINC02226, PSMA3, ZNF302, ENSG00000263709, GLA, NPLOC4, PTS, ENSG00000247735,
MIR34AHG, RNF31, SRGAP3, CEP95, SCAANT1, RAI14, ARHGEF17, AC121338.1, LOC124907978, MGAT5B, CRYZL2P-SEC16B, NDRG3, F3, ENSG00000267598, MYOT, LAG3, SYNJ2, MOXD2P, GCOM1, LINC02846, MUC1, SOX12, ABRACL, CCDC74A, GATA2,
ENO3, TTLL9, CSTB, RNU5E-1, KLF11, ZGPAT, CSPG5, UBB, ZDHHC8, SEC24B-AS1, ENSG00000224764, LINC02709, MIS12, ATXN2, DNAI1, AC068234.3, ZNF513, PCAT19, DDHD1-DT, GLUD1, UNC13D, THUMPD3, ENSG00000275646, HSD17B12, CYB561,
COL17A1, MCFD2, ST3GAL4, SLC27A2, MED30, ENSG00000241690, EBF4, ENSG00000255356, HOXA13, TNFRSF11A, IL6ST-DT, CRMP1, RCE1, GPER1, CRTC3, PRR36, ENSG00000271857, LINC00293, AL138767.1, TRIM11, AC079834.2, ENSG00000230415, ANKZF1, ZDHHC14, ENSG00000280987,
ENSG00000236591, AC097713.1, RRAS2, AL031432.3, RAVER1, ENSG00000141979, ZNF501, AC005323.1, AKR1D1, TGM5, EMC6, DGKE, AMOTL2, OAZ2, CCDC88C-DT, DENND2D, HOXB8, ENSG00000278020, HIVEP1, AL133481.1, ENSG00000267375, ENSG00000260498, USP9X, MRRF, LINC00426,
ATAD2, NKPD1, AL592166.1, ZNF775, ARHGAP17, ATPAF1, LOC101929536, CSMD2, FAM228B, PRKD3, PSMA1, ENSG00000204055, CBY1, ENSG00000227946, ARID5B, H2BC7, ALDH1A2, PRKAR1A, KANK2, PRDM11, ENSG00000245526, HOOK2, RGS12, ENSG00000233058, ENSG00000225762,
AHCYL1, CDON, ARHGEF2, BCAR3, PDLIM2, BAG5, DYNLRB2, ZSCAN2, NUP62, NHERF2, ENSG00000240875, COL7A1, LOC124900455, ZNF219, SMNDC1, AC003101.2, WDR1, RNA5SP207, YPEL4, EDARADD, ENSG00000257137, HSD17B3, AC068831.6, LAMA1, C5AR2,
KLF17P2, CBLL1, WWC1, KIAA1671, POLR1A, UTRN, HOXC6, ENSG00000206145, SNX24, LINC00857, CC2D1B, AL592295.4, CHERP, WIPI2, AC012368.1, SNHG11, BTBD7, AL589684.1, DUSP28, ARHGEF2-AS2, HAVCR2, MLXIP, SEC14L5, SS18L1, NDUFC1,
ISG20, RN7SK, LOC645967, ENSG00000271064, ADAMTS17, STXBP2, NOL3, HRAS, MIR6811, RASGRF1, LUC7L3, CAPN2, C1QTNF1-AS1, L3MBTL4-AS1, PHC2, LIMS2, PTPA, PLCB2, TCEA1, KLK15, QNG1, ENSG00000269145, MIR4672, SMAD7, BAP1,
EEF1A1, ZNF736, SULF1, HSPB1, ANO8, LINC00687, ARL6IP6, ALOX5AP, TRDMT1, XXYLT1-AS1, ENSG00000279986, TTC39C, PFN1, AL161638.2, ARHGAP23, ENSG00000282682, MIR5700, ENGASE, DHRS9, UBE2V2, KCTD6, CYP1B1, VPS33B-DT, ENSG00000234323, H2BC11,
MRAS, RAB37, SYBU, AC104794.3, AP005482.2, ALKBH3-AS1, EFCAB5, GATD1-DT, CCDC33, TPD52L1, ATP6V0A1, SMAGP, IFT27, PRCD, DUSP5, Z83851.2, KRT36, AC018926.2, SMARCC2, ZNF460-AS1, RHBDF2, RNA5SP411, SDCBP, SORBS3, APOL1,
OTUB1, MSANTD2, MRPS5, TEKT1, DNAH2, PITPNM3, ARNT2, HCP5, CSRP1, ENSG00000243802, LINC02466, SLC30A1, ITGB3, RTEL1, FIBP, SIX1, ENSG00000253794, LOC124900414, LOC105370777, ADD1, RBM7, ZNF91, UNKL, ITGA8, PLEKHG5,
TECPR1, PML, C9orf163, ELOCP18, ENSG00000224467, GTF3C2, SLC7A6, TRMT1, CAST, AC011495.3, ENSG00000251161, RSRP1, LPAR1, SULT1C2, LINC02980, RHOF, RRP8, ENSG00000250622, UBE2C, MCOLN1, AKR7A2, AL451085.1, RNU6-193P, RASSF10, CHMP5,
INTS11, CCDC91, DUSP18, AL136099.1, CARD8, ABCB9, SNHG15, PARP12, ICMT-DT, AL513211.1, LTN1, DPP8, STX16, ITGB2-AS1, MUC12, SMIM10, ATG4D, LINC02175, LRRFIP1, ZHX3, ENSG00000181222, LOC124909425, MRPL14, PRDM5, MTERF3,
MYRF, BACE1, PIDD1, AC013565.3, TACC1, SLC25A5-AS1, TTC41P, C2orf68, ZNF621, PDLIM4, CRYM, RTKN, DGKH, ENSG00000262962, CDR2, ENSG00000261226, ENSG00000248884, NR2F6, IGF2BP3, PLCG1, ZBTB20, ADAMTS1, DKK1, MSH6, LOC93429,
TRIM25, MYCBP2-AS1, MINDY1, STAM, AC021594.2, DEF8, SLCO2A1, PURB, ENSG00000277694, PPP2R1B, INPP4B, CNBD2, DOLPP1, SUDS3, C2orf92, AC243829.2, BSG, S100A16, STRADB, PARP16, LINC01780, ENSG00000279821, S100A5, MIR4999, ENSG00000248334,
ZNF606, RPS6KA2, CPEB2, SNORA84, CNGA1, TICAM2, AC025287.2, SNAI2, CASP7, FLII, MYOF, MAN1B1, SYDE2, CCT7, BDNF-AS, SKIL, ACBD5, ZFYVE28, DHCR7, SUPT3H, NIPBL, ENSG00000235415, ACER2, MIR1538, HOXA10,
TACO1, CCDC88C, AL139412.1, ZNF23, DENND11, AL353708.3, P2RX5-TAX1BP3, ENSG00000249494, SNORA50C, ENSG00000235280, LINC01639, SMIM20, MIR149, CNOT6L, TRIM6, PIK3AP1, SEMA3B, DEAF1, ZBTB38, RNF41, ZNF721, SLC35F6, GPNMB, ENSG00000257225, BCL7B,
ZCCHC18, AL049840.4, CLUL1, EPM2AIP1, FLNC, ANKRD1, CPSF7, XPA, ENSG00000254552, ZNF639, COA8, PKD2L2, IL17RB, GSPT1, PDE8A, AL160291.1, CRTC1, MTCH1, POR, SPRY4, FBXO34-AS1, AL008635.1, SLC18B1, COA7, AL132712.1,
RNU11, FBXO31, PCNX4, AC126696.1, ENSG00000273433, PFDN2, SNAPC2, ICAM3, ENSG00000225730, ENSG00000279617, LINC01258, SEL1L, MTMR4, GUF1, ACAP2, AMT, MCF2L, CDC42EP3, ST3GAL5, SLC22A5, MMRN2, IP6K3, ENSG00000226445, ENSG00000230428, IFITM10,
ELF1, ENSG00000225992, MAML1, KRT17, STAM-DT, VASN, ZNF529-AS1, GPI, C1orf216, TMEM171, UXS1, GIGYF1, CCDC82, DNAAF4-CCPG1, HSD11B1-AS1, BCAR1, CCPG1, TMEM44, CLASP1, PPM1M, ENSG00000258568, PCDH12, ENSG00000270136, ENSG00000133961, AQP5,
ENSG00000260350, LINC00706, NSD3, SP140L, CDK5RAP2, SPACA9, SPAG4, FAM3C, ZNF552, UBE2E1, KATNIP, AC004241.4, IGSF11, AC009779.5, KCTD7, ENSG00000197099, TIGD3, DCUN1D5, CSRP1-AS1, AC005703.1, CARD10, RTN4, CTPS2, ENAH, ENSG00000226659,
MAMDC4, NSUN4, EPS8L2, NADSYN1, ANKFN1, ACSL6, SIPA1, DNAI4, IGHV3-16, CDC14B, MID1, SLC25A32, SENP8, ENSG00000249249, DCUN1D3, MED25, TRPV3, DDO, CCNA1, CCDC126, SEMA6C, PFKM, SLC38A7, DSC2, NGF,
RNU7-105P, RTBDN, MIR193A, SH3TC1, TESK1, CLCNKA, TMEM35B, STUB1, FADS3, RMC1, S100A10, CT62, ENSG00000283263, NSUN3, POLDIP3, RAD51C, ENSG00000229652, AC004466.1, MOAP1, ENSG00000228015, LINC01411, RNU6ATAC, ZNF584, EIF2D, VSIG10,
Z82196.1, GALNT7-DT, CPZ, ENSG00000267121, RHEB, ATP6V1E1, PRKRA, UTP11, DUSP22, TONSL, PLB1, PPP1R3E, ENSG00000233684, SRP14, LY6E, DNAAF10, ENO1, P3H4, NFE2L2, NIPAL1, PPARA, SLC12A4, ATXN7, AP003419.2, MELK,
GATA6-AS1, ADNP, MYOM2, SKA1, MAP7D3, ENSG00000225259, NEDD1, NEMP1, ANXA3, BFSP1, LINC02537, LOH12CR2, HMCN1, ENSG00000226803, YIPF7, PLEKHG6, ENSG00000227803, LOC105369187, ZKSCAN8, MTMR9LP, SLC22A23, ENSG00000259641, ZNF605, ZNF3, MINDY4,
ENSG00000279227, ESAM, GAS5, TIGD1, NFKBIA, PODXL, AC004832.4, AL161937.1, LINC00208, ENSG00000235062, C20orf141, TRAF3, ABCC5, FAM110A, ENSG00000224441, LOC124909376, AMPD3, NRG4, SLC25A19, ERCC8, CYP19A1, CIRBP, SCOC, ENSG00000271959, AXL,
GALNT10, ENSG00000254182, ASIC1, SLC39A7, HSPB8, PCDH15, ENSG00000248409, OCEL1, COMMD5, AC112721.2, DGKZ, VPS33B, ZNF674, FHL1P1, ITGB3BP, THEM4, PIM1, AC019254.1, AC127002.2, NSD1, SPATA1, QKI, MAFK, ENSG00000235645, NIM1K,
LOC105370532, ESRP2, LOC105372441, PACS1, FLAD1, CD163L1, INPP5D, EFHD1, TRIM54, MIR3153, SLC29A1, MYO9A, EIF2S1, SQOR, SMG1P1, DHRS4L1, PTPN18, CCN5, UIMC1, PTTG1IP, GALNT12, CLDN14-AS1, EZH2, SIRT7, PLAAT3,
ENSG00000215878, SYNE3-AS1, DCAF4, LBX2, TOR1AIP1, ZNF551, RNFT1, AC114730.1, ALDH4A1, MOCS1, AC087521.3, PTP4A2, ENSG00000225407, ICA1, KIF21A, Z94721.1, SATB2, AC008871.1, RNU6-993P, IKBKB-DT, AC008543.5, SLC37A1, ENSG00000236751, ENSG00000276763, FER1L6-AS1,
ZNF792, LZTS2, AC068790.6, Z99943.1, LBHD1, PPP1R13L, PHETA1, RPS29, ELP5, RANBP17, H1-9P, AKAP6, HINFP, AKT1, CAP1, CBLN3, SAMD11, SPRY1, KLF10, FOXS1, AC011468.5, PCOLCE2, TEX14, ENSG00000275540, RNU6-1,
AL161640.1, MIR4303, CYP1A1, ENSG00000124224, LRRC37A5P, ZNF114, DLC1, SSPN-AS1, AP000350.5, SPRY2, ENSG00000218226, DHX40, SGMS2, TNIP1, C1QTNF1, MRPS2, SRSF3, ENSG00000234784, THSD4, AC116312.1, OXSR1, CFLAR, CROCCP2, ZNF669, PELATON,
TP53I3, USP53, NDFIP1, METTL13, TRAM2, AL360268.2, SPATA12, CUL9, ENSG00000241022, ENSG00000237620, NCEH1, GPR176, USP40, PLIN3, AP004609.1, PKP3, TNFSF10, C14orf132, ENSG00000203706, ARHGAP5, SPATA7, ENSG00000258924, POLG, ANKHD1, RN7SKP192,
LINC02615, DOK7, AP001062.2, DUSP3, FANCD2, LIFR-AS1, WDR89, SH2D4A, FXYD2, EFNA1, OPLAH, ENSG00000226472, RPL7P30, KHNYN, AP003119.3, RNF19A, ENSG00000271192, DIAPH1, MYO1D, C17orf67, CLN8-AS1, SRSF2, PRSS2, TFF1, TAOK1,
RGS10, ENSG00000254140, MIEF2, SOD3, ENSG00000250222, MPLKIP, HTR3B, COL6A4P1, ZNF337-AS1, SH3RF3, RIC8B, MALAT1, LIFR, ZBED6, ACOT6, CALM2, KIAA0513, CRTAP, TPGS2, STAT1, MST1, CEP350, RPL9P25, AC004803.1, ADRM1,
FSCN2, CEBPA-DT, ARMC9, TUBA4A, IL5, CETN3-AS1, DAP, FRMD8, PER1, CTSA, AL357033.1, TMEM52B, BAIAP2, RPL13AP27, PHF5A, TMEM167B, TRMT44, FNIP2, TGFBI, KCTD11, CST5, ACYP1, IRF2BP2, ATP1A1, H2BC14,
ANAPC2, CETP, MAFF, GCN1, ENSG00000229400, MRS2, LOC388282, RMP64, AF111167.1, PYGB, ENSG00000261304, AC084018.2, VPS26C, NECAB3, ENSG00000235151, RNFT1-DT, PWWP3A, ENSG00000269680, MICOS10, MPZL3, FOXN2, E2F4, PACSIN3, CIDEB, SLC1A7,
ENSG00000272994, WRAP73, PSG6, CCNC, SPSB3, PCYT2, ENSG00000253125, TRAM2-AS1, GNG13, PGD, CEP250, USP39, HSP90B1, ATP7B, MLPH, KAT2A, RPL32P18, MAPK9, CERK, CD4, TEC, GABBR1, JMJD1C, ITPK1, LINC01816,
TMC6, LCA5L, ADCK2, LIN7C, TRIM32, WDR77, CDHR2, ENSG00000228620, RPL7AP82, ENSG00000249673, GFAP, AC096920.1, TNK2, FNDC3A, LOC105379224, SBK2, IGSF6, LOC441239, SMG7-AS1, FMNL1, UGGT1, ENSG00000253669, MADCAM1, H2AC12, DLAT,
ZNF263, PHF21B, Z99572.1, UPP1, RUSC1-AS1, CAMKK2, ENSG00000229970, ITGB2, MIR4799, SHBG, AC024575.1, JUND, SGCA, TBC1D10B, CLASP2, OPA3, UBR4, TCAF1, ASB16, MICALL1, CD22, NCOA1, RNU6-180P, AL139246.1, CAP2,
SOCS2, OTOP2, SCRIB, KRT15, RASGRP2, ZBTB11, PHF10, TMEM70, TMEM65, ENSG00000185168, MIR3613, SPIDR, LFNG, RFC2, ITPR3, GBA2, CACNA1D, CD34, TOGARAM2, LRP6, ZNF276, AP005264.1, GADD45GIP1, ENSG00000228589, VAV2,
CYGB, CEP15, LOC124904701, YAF2, COLGALT1, SOD2, EEA1, GABARAPL3, PDLIM1, UBE2W, SLC41A3, ENSG00000260892, ALPP, RC3H1-DT, PCDH1, ENSG00000232098, RNF32-DT, CASP8, TMEM64, ENSG00000256276, TULP3, ORMDL3, UBR7, ZBTB18, GCHFR,
MYL11, CHD9, FBXL6, SLC35A2, COL8A2, LINC00654, ENSG00000227644, ARAP3, EML3, MATN4, HAGHL, ENSG00000267385, TBC1D4, STOX2, HSF1, ESRRA, DQX1, TFAP2A, AC106739.1, MOV10, BDNF, POMT2, NUP62CL, PCBP1-AS1, MYD88,
CDS1, MYEOV, CEP128, LRP3, SLC19A2, CHDH, CALM1, SMIM10L2A, PLOD2, MAP1LC3B, AL133163.2, SERINC2, ENSG00000283208, IFT52, ENSG00000266604, DIS3L2, GRAMD4, LOC107985020, ENSG00000204060, ENSG00000237352, TRIM2, DMXL1, GSTO1, EIF2AK4, LOC100652758,
DLG4, IDH1, CASKIN2, OARD1, USP33, NEBL, ATF7IP2, PNKD, TMEM250, TENT2, TH, EBAG9, H2AC4, ITGB5, DMKN, ITPRIPL1, ENSG00000281873, CSNK1E, UCP2, CTDNEP1, ULK4, TRAF4, PRDX3, ENSG00000228791, DEPDC5,
CLDN5, MCM3AP, RNA5SP40, AP002478.2, ZNF12, SLC9D1, PLEKHA3, RNASET2, ENSG00000233858, AP000781.1, ENSG00000226570, CAPZB, CSRP3, ENSG00000252192, CCDC125, SHROOM3, ERGIC3, ENSG00000240790, KCNAB2, AF111169.2, LIMD2, MEIS3, RNU6-9, ENSG00000273270, GABPB1,
HRH1, TMOD3, AP003472.2, LGALSL, TM4SF1, NLRP3, PCID2, ZHX1, HBZP1, GULP1, EPHA10, LYZ, RAI1, HK1, AKAP1-DT, C14orf180, TRIP10, PHF7, RPL5P24, HOMEZ, TES, AC006483.2, CORO7, SLC25A44, PRDX2,
ZFAND5, NDUFV2-AS1, MNT, AC026461.3, TGM2, BCR, H2BC21, ENSG00000244300, RAD51AP2, MIR4538, LINC01016, EIF4G1, TSR1, ENSG00000260674, CDH23-AS1, EMX1, TRDD3, OSBPL3, VIM-AS1, ENSG00000247199, PCNX1, LINC01347, CPTP, AL021578.1, CLK4,
AP3M1, KIFC2, FDXR, AL355994.3, ENSG00000230731, STRN4, GATA6, LIN54, ANKRD36B, HHAT, TM6SF2, FGF8, PPP1R12A-AS1, GTPBP3, AC105206.1, ERGIC1, DSTN, ZNF670-ZNF695, CCNE1, AAAS, ENSG00000260910, ARHGEF39, NR3C2, SCARNA16, SEMA4B,
TALDO1, ENSG00000276205, FAT1, EPRS1, CPT1C, SNHG20, MIR4425, RBM22P7, PDCD6IP, MIR4513, TBC1D8, RANBP3, SLC10A3, ROM1, ENSG00000279601, ENSG00000227766, ELAPOR1, COL9A1, AGPAT1, ENSG00000279431, FPR1, MTUS1, GTF3C1, ENSG00000274293, MYO15A,
FLT1, MIR7150, GAS6, ZBTB21, ZFYVE16, ITGAE, P2RX5, PTPN4, ENSG00000238290, POLDIP2, RAB34, ENSG00000254929, SNRK, H2BC12, CPM, LINC01607, ENSG00000181355, ENSG00000253917, AC008494.3, PRR16, TMEM131, H2AC6, TMEM266, CAPN12, PROSER2-AS1,
ENSG00000272269, PLIN2, NR2F2, CDC34, LOC105371022, BBOF1, IGHV3-35, EIF3J-DT, AC005920.1, ZSCAN9, LASP1, AC107463.1, KIF5A, SERPINA1, ENSG00000278050, PHLDB2, AL035420.3, ZSWIM5, KTN1-AS1, ENSG00000279164, C1QTNF6, SH3BP5, ADH5, ATG5, ENSG00000225076,
VAPA, LINC01204, HMBS, CDK17, DHX32, ADAMTSL5, ITGA2, GRIK4, LMAN1L, NT5E, ANXA2, ENSG00000279021, ENSG00000177337, DKK3, HRK, PRDM10, NEAT1, MED16, RTN2, SNX33, EIF5A, NT5DC2, AP3D1, H2BC5, ARHGEF18,
SLC25A1, AC005324.5, NAE1, ACP6, SOS1, TPBG, TFRC, SREBF2, TRIOBP, EIF3A, MIR210, CLDN7, CDC27, AMOTL1, CST3, AL139288.1, CAPN8, AC010980.1, FOXO3, SDC3, BCL3, PFKFB3-AS1, PRPF38B, MRPL20-AS1, TYK2,
ENSG00000225292, C11orf68, AC017076.1, CFAP206, H2AC20, ADGRG1, KIAA1549, UPF3A, DCUN1D2, AP3B2, RP1L1, BLTP2, DSCAML1, ENSG00000275944, ZNF184, LNCATV, BCL6, LOC124900442, JAG2, AL450992.1, NDRG1, TIAM1-AS1, ENSG00000277269, KEAP1, TRBV7-9,
AP1M1, CATIP-AS1, ENSG00000259409, AC110285.5, AC084018.1, SPRED2, TTC38, TEX22, COL16A1, FHL2, AC013451.2, SBF2-AS1, COL6A1, MIR132, COL24A1, ITM2C, ACTN4, AKAP7, URAHP, SETD2, LEPR, YTHDF2, ORC6, RNASEH1, UNC79,
XKR6, SOX6, MIDN, ENSG00000247324, RAPGEFL1, EPS15L1, PIP4K2B, HTRA1, SLCO3A1, FSD1, C11orf24, AC078850.2, ENSG00000267280, MARK2, NIT1, CREB5, COX6C, ATP1A1-AS1, SEPTIN2, MAP9, SPECC1-DT, LOC124900409, DAPK2, TDRKH-AS1, ENSG00000267446,
ACAA1, SF3B6, SEMA3C, PADI4, IPO13, HNRNPL, ENSG00000280331, GNAS, RPLP0P2, ENSG00000221571, TARS1, RECQL, ANP32E, MCUB, TRBV11-3, MAB21L4, NCAPH2, PPM1N, GPANK1, CDK2, MIR210HG, CABLES2, FAM86B3P, SNTB2, IGF2BP1,
VPS11, MAP7D1, RBM17, TBX2, MYLK, FOXM1, DNASE1L1, GABPA, TMEM91, ENSG00000263020, IGFL2-AS1, CAMTA1, MGAT5, PIERCE2, ENSG00000230834, LRIG3, ALKBH4, VPS9D1-AS1, LINC02018, ACTR1A, SNORD13, EMP2, AL512274.1, SETD9, FO704657.1,
MATN1, KLKP1, ENSG00000244286, ADCY4, LINC01993, ENSG00000261215, SSH1, NDRG4, MAPK13, MIR550B1, AC104964.2, CHI3L2, ENSG00000280187, RMDN3, VRTN, ENSG00000256540, ZNF438, AC106037.3, MTIF2, KLHL29, ENKD1, CSTF1, RICTOR, FBXO46, CCDC24,
PRPF40A, TCF7L1, UBA1, GFI1B, FPR2, ABHD2, BOLA3, ENG, PIMREG, MAP2K2, FLG-AS1, ENSG00000224032, TAGLN2, MDFIC, BLTP3B-DT, WDR91, UBL7-DT, MCRIP2, SF3B2, ENSG00000280152, PDIA6, MIR3165, PLXNB1, ENSG00000224897, BRD4,
PCNX4-DT, RNU6-563P, UNC5A, DRC9, MTND5P11, MPHOSPH9, GOLM2, SLC37A4, ENSG00000256591, ENSG00000235035, ENSG00000255966, IL9RP5, NAB2, MAPK8IP3, APRT, BPIFB9P, RALY, NUF2, SH2B3, SPATA31G1, RPS21, LINC01823, OLIG1, KPNB1, MUS81,
HOXA11-AS, AC254629.1, TNFRSF10A, GMNN, NR3C1, ENSG00000230710, ENSG00000231529, BCL2L12, ERC1, TP53I11, RBM18, AC124067.4, ZMYND8, AP006621.4, LINC00506, AL160408.5, CSPP1, ENSG00000282988, AC005229.4, ARHGDIA, LSP1, GEN1, AC097065.2, CCDC12, ENSG00000253395,
AP003059.2, CEP43, NAT8, SCNN1B, SH2D5, DARS1-AS1, FRMD5, TECPR2, FTCDNL1, SUCLA2, DLG5, CFD, RNU6-835P, ENSG00000272525, SLC8B1, RMRP, NAP1L1, AC008608.2, DSEL, LOC127814295, HCG9, IFT46, AC013356.2, CRB2, AL359710.1,
SLC33A2, DAAM1, EXOSC4, AMZ2P1, MAU2, GRM1, PLEC, ENSG00000249590, PTDSS2, TZMP1, FHDC1, LINC00847, KIFBP, OXA1L-DT, VPS8, ABTB1, CHRNE, BAG6, PSMA3-AS1, MARK4, WAS, APBA2, SLA, ENSG00000214900, GBE1,
LDHD, MOV10L1, LEFTY3P, ENSG00000253320, FBXO38, NOL4L-DT, RAB18, SLC35E1, NHLRC1, KCNE1, MIR4437, AC137579.1, ENSG00000258082, DDAH2, NDUFAF2, NAT9, MIOS, C4orf36, AC090589.2, PIKFYVE, COQ5, ARPC1B, ENSG00000270084, TMEM231, STARD5,
LOX, SCRT2, NOL7, TLCD5, ALDH5A1, HEXIM2, LCNL1, BX088723.1, MKLN1-AS, TLE1, ENSG00000225511, C1orf53, TMEM268, NEPRO-AS1, MRPL2, LINC03143, AC139149.1, KAT6A, ST3GAL1, MYL12-AS1, ITGB4, ACAP3, ENSG00000254002, TTLL11, CTDSP1
